Phenotype: Spastic/hyperactive bladder
Species: Homo sapiens
Database: Human Phenotype Ontology gene annotations
Identifier: HP:0005340
Parent terms: is a Functional abnormality of the bladder

Genes with this phenotype in their diseases (11):
- DARS2 (aspartyl-tRNA synthetase 2, mitochondrial): Leukoencephalopathy with brain stem and spinal cord involvement-high lactate syndrome (ORPHA:137898, very rare)
- DNAJC13 (DnaJ heat shock protein family (Hsp40) member C13): Hereditary late-onset Parkinson disease (ORPHA:411602, frequent)
- EIF4G1 (eukaryotic translation initiation factor 4 gamma 1): Hereditary late-onset Parkinson disease (ORPHA:411602, frequent)
- GBA1 (glucosylceramidase beta 1): Hereditary late-onset Parkinson disease (ORPHA:411602, frequent)
- GIGYF2 (GRB10 interacting GYF protein 2): Hereditary late-onset Parkinson disease (ORPHA:411602, frequent)
- KIF5A (kinesin family member 5A): Autosomal dominant spastic paraplegia type 10 (ORPHA:100991, frequent)
- LRIG2 (leucine rich repeats and immunoglobulin like domains 2): urofacial syndrome 2 (OMIM:615112, 1/4)
- LRRK2 (leucine rich repeat kinase 2): Hereditary late-onset Parkinson disease (ORPHA:411602, frequent)
- PLP1 (proteolipid protein 1): Spastic paraplegia type 2 (ORPHA:99015, frequent)
- SNCA (synuclein alpha): Hereditary late-onset Parkinson disease (ORPHA:411602, frequent)
- VPS35 (VPS35 retromer complex component): Hereditary late-onset Parkinson disease (ORPHA:411602, frequent)
